microRNA set: CCT6B
Species: Homo sapiens
Database: miEAA, miRTarBase mature

microRNAs (2):
hsa-miR-15a-5p, hsa-miR-16-5p
